Organism: Drosophila melanogaster
Source: FlyEnrichr library GO Biological Process GeneRIF
Set type: genes linked to the term through PubMed papers that mention both

Genes (10):
- E2f1 (E2F transcription factor 1)
- Ykt6 (YKT6 v-SNARE)
- bam (bag of marbles)
- Rcd-1 (Required for cell differentiation 1)
- numb (numb)
- shg (shotgun)
- pon (partner of numb)
- fra (frazzled)
- Sirt4 (Sirtuin 4)
- twin (twin)

Set: cellular amino acid biosynthetic process (GO:0008652)
